Organism: Caenorhabditis elegans
Source: Gene Ontology annotations
Aspect: molecular function
Evidence codes: IEA electronic annotation

Genes annotated directly (1):
- T21C9.6 (Phosphoenolpyruvate synthase): enables, IEA

Further genes annotated to more specific terms (1):
- seld-1 (putative selenide, water dikinase)

GO term: phosphotransferase activity, paired acceptors
Catalysis of the transfer of two phosphate groups from a donor, such as ATP, to two different acceptors.
Identifier: GO:0016781
Parent terms: is a transferase activity, transferring phosphorus-containing groups
Child terms with annotated genes: selenide, water dikinase activity (1)
